Organism: Homo sapiens
Source: Harmonizome dataset CCLE Cell Line Gene CNV Profiles
Set type: cell line
Association: gene-cell line associations by copy number variation of gene across cell lines
Measurement: copy number variation by microarray

High copy number (378):
CYRIA, MYCNOS, MYCN, DHCR24, LOC100129620, PLPPR4, CENPI, DRP2, TAF7L, CSTF2, TIMM8A, PITPNA-AS1, INPP5K, PITPNA, ATP1A4, CPNE4, HNRNPH2, ARMCX1, ARMCX6, GLA, TNMD, SRPX2, SYTL4, NOX1, RAB9B,
RERE, ARMCX3, ARMCX2, TCEAL2, ZMAT1, NXF5, BEX5, TCEAL6, NLRP9, ARMCX4, RPL36A-HNRNPH2, BTK, RPL36A, CLDN2, PRPS1, RIPPLY1, TEX13A, GPRASP2, ARMCX5, NXF4, GPRASP1, GPRASP3, ARMCX5-GPRASP2, TMSB15A, TSPAN6,
MIR548AN, XRCC6P5, FAM199X, LOC286437, ESX1, ZCCHC18, PLP1, LINC01126, ZFP36L2, NUP62CL, DNAAF6, PWWP3B, RBM41, RADX, RAB40AL, LINC00630, BEX1, PCDH19, XKRX, NXF3, ARL13A, MID1, TIPE1, MYDGF, GSTM2,
PTEN, TBC1D8B, RNF128, LOC100129520, GLRA4, TMEM31, TRMT2B, SLC25A53, THADA, ACTRT1, NRK, SERPINA7, CLPS, BAGE, TCEAL4, TCEAL3, TCEAL1, MORF4L2-AS1, MORF4L2, DCAF12L1, PRR32, BEX4, DCAF12L2, TMEM35A, XIAP,
STAG2, SH2D1A, CLPSL1, TCEAL9, TCEAL5, BEX3, THOC2, TCEAL8, BEX2, TCEAL7, FAM184A, IL1RAPL1, MAN1A1, RAB40A, BAGE2, BAGE3, BAGE4, IL1RAPL2, DAP3, MSTO2P, FOXRED2, TXN2, YWHAH, YWHAH-AS1, UPK3B,
RFPL2, SLC5A4, AIG1, EIF3D, FBXO7, AP1B1P1, TIMP3, SLC5A1, DRG1, EIF4ENIF1, RFPL3S, RFPL3, RTCB, LOC339666, BPIFC, LRRC37A2, PATZ1, PIK3IP1, RBFA, CACNG2, PLCB1, PISD, NSF, SSTR3, IL2RB,
C1QTNF6, SHISAL1, TMPRSS6, LINC00207, SGSM3, RAC2, MIR3909, TOM1, HMGXB4, NUP50-DT, HMOX1, APOL2, APOL3, EHD3, IFT27, PVALB, XDH, RTL6, CAPN13, PRR14L, PRDM16-DT, ACTRT2, MIR4251, SFI1, LINC00229,
SAMM50, TMSB15B, PNPLA3, PARVG, PNPLA5, DEPDC5, CSF2RB, NCF4, MEGF6, ARHGEF16, KCNF1, RNF185, SLC35E4, MIR3200, DUSP18, MIR3928, SEC14L6, PES1, TCN2, GAL3ST1, MIR4764, CIMIP5, SLC66A3, FLJ33534, RASD2,
APOL5, MB, MIR4429, APOL4, NUP50, MIR1249, KIAA0930, MPPED1, LL22NC01-81G9.3, APOL1, CIMIP4, MPST, TST, EFCAB6, KCTD17, TRMT61B, EFCAB6-AS1, NOL12, SULT4A1, PLA2G3, INPP5J, MYADML, MIR4261, PDIA6, ATP6V1C2,
SMTN, PARVB, NOL10, MCAT, BIK, NIPSNAP1, SNORA80B, ODC1, CABP7, TAF1B, PARD6G-AS1, UQCR10, SACK1F, MIR3199-1, MIR3199-2, LOC100130899, PITPNB, TTC28-AS1, LARGE-AS1, CAPN14, GALNT14, PARD6G, PHETA2, NAGA, SDC4P,
SEC14L4, SEC14L3, RFPL1, RFPL1S, APOL6, LGALS1, MIR511, CYTH4, ADNP2, SYN3, PHF21B, ELFN2, ISX, SELENOM, TSLIG3A, CDC42EP1, LGALS2, TUG1, SH3BP1, PDXP, SEC14L2, RNF215, MTFP1, THOC5, PACSIN2,
TTLL12, MYH9, LOC100505716, FOSL2, PRDM16, MIR33A, ZMAT5, MORC2-AS1, XBP1, TTLL1, LIMK2, MIR658, MIR659, ADSL, MN1, GALR3, ANKRD54, TSPO, CPSF3, ITGB1BP1, IAH1, MCM5, MCHR1, GRAP2, SMDT1,
NDUFA6, UPK3A, MAGEA5P, EIF3L, ACR, LOC100288911, KLF11, CYS1, DPY30, ENTHD1, MIR4263, NLRC4, YIPF4, SLC30A6, BABAM2-AS1, SRD5A2, PPP1CB, PCARE, GSTM1, MAFF, MIR4766, ST13, MORC2, MFNG, CARD10,
RRM2, CHADL, MIR4765, GGA1, TNRC6B, CCDC157, KIAA1656, ARFGAP3, SIRAL2, LINC00898, DNMT3A, ASCC2, LOC100271832, ATP5MGL, FEZ2, GPATCH11, CLIP4, NF2, HEATR5B, HPCAL1, GCAT, H1-0, MIR4262, PHF5A, TOB2,
WBP2NL, MIOX, ADM2, TRIOBP, SBF1, ZNRF3-AS1, CDC42EP3, DNAJB7, RBX1, LMF2, NCAPH2, PLPPR5, MIR1281, ARSA, NFAM1, ADAM17, SOX10, MIR4534, E2F6, STRN, POLR2F, MSGN1, NTSR2, SPDYA, GREB1,
VIT, LOC100533997, MAGEA10

Low copy number (1446):
ANKRD20A8P, MRPS5, ZNF514, TEKT4, ZNF2, OR52L1, PROM2, TRIM43, KCNIP3, PKP4, LOC442028, MAL, LOC100507334, FAM95A, TMSB10, GPAT2, SNRNP200, ASTL, CIAO1, TMEM127, STARD7-AS1, STARD7, DUSP2, ITPRIPL1, ADRA2B,
MIR3127, CNNM4, FAHD2CP, ANKRD39, ANKRD23, CNNM3, LMAN2L, FER1L5, ARID5A, KANSL3, NEURL3, COX5B, UNC50, COA5, TXNDC9, VWA3B, LYG1, CNGA3, MGAT4A, C2orf15, LIPT1, LYG2, CHST10, PDCL3, INPP4A,
RPL31, SNORD89, CNOT11, RNF149, MIR5696, TBC1D8, IL18RAP, MIR4772, IL33R, IL18R1, EIF5B, REV1, IL1R2, IL36R, TSGA10, FAHD2A, TRIM43B, FUNDC2P2, LOC90784, ERCC6L2-AS1, SEMA4C, NCAPH, FAM178B, ACTR1B, MITD1,
MRPL30, LONRF2, NMS, TMEM182, SLC67A2, SLC9A2, RFX8, FOXI3, THNSL2, SMYD1, FABP1, KRCC1, MIR4780, RPIA, SPMIP9, EIF2AK3, IL1R1, TRABD2A, MAT2A, LOC100630918, GGCX, KCMF1, SUCLG1, COL4A4, C2orf92,
ZAP70, MIR4436A, ANKRD36BP2, CTBP1, MAP4K4, ANAPC1P1, CD8A, POLR1A, PTCD3, SNORD94, KDM3A, CHMP3, MIR4779, USP39, ATOH8, SFTPB, GNLY, TMEM150A, C2orf68, RNF181, SH2D6, VAMP5, VAMP8, CAPG, LOC284950,
TGOLN2, ACTR3BP2, FAM133DP, GGT8P, CRACDL, RNF103, GCG, FAP, GCA, DPP4, KIF12, AMBP, LRRC37A5P, GNG10, UGCG, MIR4668, SHOC1, SUSD1, KLF4, LINC00474, MAP3K15, IL1A, IL1B, CKAP2L, IL37,
SLC20A1, FLJ42351, CHCHD5, POLR1B, ECRG4, SLC9A4, OR13D1, LOC286367, OR13C9, DDX18, GPD2, NR4A2, ERMN, INSIG2, OR13C4, ACVR1, OR13F1, LINC01114, POU3F3, PANTR1, LINC01102, LOC100499194, ACTR3, EN1, IMMT,
RGPD3, ST6GAL2, DPP10-AS1, RGPD4-DT, TMEM185B, TFCP2L1, TSN, PTPN4, CFAP221, TMEM177, TMEM37, DBI, TMEM266, PAX8, PAX8-AS1, FOXD4L1, ELMOD3, ST3GAL5, RNU4ATAC, NIFK, C1QL2, MIR4782, RGPD4, OR2K2, DNAH6,
THSD7B, TMEM268, ATP6V1G1, IL36A, IL36B, IL36G, TMEM131, IL38, UPP2, MIR455, NPAS2, RAD23B, IFIH1, PSMD14, POLE3, ALAD, HDHD3, SLC46A2, SNORA70C, TRIM32, BSPRY, C9orf43, TTL, ZC3H8, SLC35F5,
ZC3H6, RGPD8, MERTK, TMEM87B, ANAPC1, SNORA70F, SCN2A, SLC5A7, PPP3R2, RNF20, OR13C3, OR13C8, LINC01106, CCDC93, MIR663B, FHL2, MRPS9, TSLIG2, GPR45, TGFBRAP1, BRINP1, NIPSNAP3A, NIPSNAP3B, ACVR1C, CYTIP,
TLR4, LINC01191, CD8B, MRPL35, PLGLA, C2orf76, LINC01101, INHBB, EPB41L5, SMC2, RETSAT, PSD4, UXS1, RABL2A, TAL2, FRRS1L, ACTL7B, ACTL7A, MIR32, TMEM245, ABITRAM, TMEM38B, TXN, SLC31A2, TXNDC8,
FKBP15, MIR4267, PRPF4, RNF183, CDC26, DDX11L2, IL36RN, MIR4785, SLC4A10, RGS3, WDR31, SCN3A, GRB14, SLC38A11, MIR4266, SH3RF3-AS1, SULT1C2, MIR4265, CCDC138, SOWAHC, SEPTIN10, PGAP4, FKTN, ANKRD30BL, LSAMP,
LOC285000, MIR147A, GALNT5, TMEFF1, CAVIN4, MSANTD3-TMEFF1, LOC285074, BUB1, WDSUB1, CCDC148-AS1, SLC44A1, RALB, FSD1L, ZNG1B, TCF7L1, CLASP1, LOC100144595, ARL6IP6, FAM225A, ELP1, MTLN, ZFP37, SLC31A1, PGA3, PGA4,
TNFSF15, LOC100505478, TNFSF8, FAM138B, TBR1, INIP, FBLN7, COBLL1, FIGN, SULT1C3, SULT1C4, GCC2, SULT1C5P, RANBP2, BAAT, ZNF189, MRPL50, ALDOB, GRIN3A, SCTR, STX17-AS1, MSANTD3, MALL, KYNU, GJC3,
TRIM4, OR2AE1, CD302, MARCHF7, CTNNAL1, LOC389033, PTPN18, IMP4, VMA22, MARCO, STAM2, RPRM, RIF1, MIR4773-2, MIR4773-1, NMI, TNFAIP6, ARL5A, RBM43, PTPN3, ECPAS, MUSK, AMMECR1L, SFT2D3, SAP130,
POLR2D, LIMS2, GPR17, MYO7B, IWS1, PROC, MIR4783, MAP3K2, CYP27C1, KCNH7, ZNF618, SNX30, ZNF483, PTGR1, SMPD4, KIF5C, TEX10, AZGP1P1, AZGP1, ZNF3, ZKSCAN1, ZSCAN21, MIR5692C2, CYP3A43, CYP3A4,
WHRN, AFF3, CREG2, RAB6C, MMADHC, LOC440910, POTEE, CCDC74A, GPR148, RAB6D, LINC01120, LINC03124, FAR2P2, TUBA3D, LOC401010, TNC, WASH2P, GYPC, WDR33, FAM225B, UGGT1, ERCC3, RND3, AKNA, HSDL2,
DNAJC25, DNAJC25-GNG10, HS6ST1, LIMS1, CCDC148, EPC2, STEAP3, STX17, COPS6, ALG2, SEC61B, NR4A3, GALNT12, TRAPPC14, GAL3ST4, CASTOR3P, STAG3, MIR4658, LAMTOR4, ANKS6, PVRIG, GPC2, FAM168B, AMER3, PLEKHB2,
CNPY4, MBLAC1, ARHGEF4, SPDYE3, RAB6C-AS1, MIR4784, MZT2A, ITGB6, UFSP1, SRRT, TRIP6, EPHB4, TFR2, PCOLCE, MOSPD3, SLC12A9, ACTL6B, SPACDR, MEPCE, EPO, PPP1R35, GNB2, PMS2P1, TSC22D4, NYAP1,
ZCWPW1, GIGYF1, POP7, PILRA, PILRB, NIFK-AS1, SH2B2, ZEB2-AS1, LOC100289561, MIR4285, SPDYE6, RBMS1, ORM1, SLC35D2, CCDC180, XPA, NCBP1, ANP32B, HEMGN, TRMO, FOXE1, ERP44, MIR2278, MIR3074, MIR24-1,
MIR27B, MIR23B, LPAR1, MIR3679, MAP3K19, ACMSD, CCNT2, CCNT2-AS1, ARMC10, FAHD2B, TGFBR1, LOC100287010, PABPC1P2, MUC12, TRIM56, TAF6, VGF, AP1S1, NAT16, SERPINE1, MIR4653, ACHE, PLOD3, FIS1, ZNHIT1,
MOGAT3, CLDN15, ZEB2, YY1P2, LYPD6, CDRT15P3, SAP25, LRCH4, PCOLCE-AS1, FBXO24, PRPF40A, MUC17, LY75, LY75-CD302, NANS, TRIM14, NAPEPLD, RPL19P12, TANK, ZNF883, CYLC2, ZNF367, HABP4, PRXL2C, LOC441455,
ZNF510, ZNF782, LOC100132781, NXPH2, SH3RF3, PLPPR1, HSD17B3, LOC158434, SUGT1P4-STRA6LP-CCDC180, LOC100499484, CTSV, GAS2L1P2, TDRD7, TMOD1, FANCC, RAB3GAP1, LRRC17, LOC100507600, CXCR4, DARS1, OR13C5, PSMC2, SLC26A5, PMPCB, OR13C2,
DNAJC2, MYL10, NEGR1, AGFG2, FMNL2, INVS, LHFPL3-AS2, LINC01004, LHFPL3-AS1, SPOPL, KMT2E-AS1, PTBP3, EFCAB10, RINT1, CDC14B, COL27A1, LINC00092, OR52E6, OR52N2, TSTD2, KIAA1958, OR56A3, OR56A5, OR52E4, MIR128-1,
ABCA1, LCT, MCM6, KMT2E, TEX41, TRIM5, TRIM34, TBC1D2, TRIM6, TRIM6-TRIM34, AP4M1, PLA2R1, BAZ2B, FBP2, FBP1, ACVR2A, ORAI2, KCNJ3, HBP1, PRKAR2B, DUS4L, LAMB1, DELEC1, SLC26A4-AS1, CBLL1,
DLD, ORC4, MIR4435-2HG, MIRLET7F1, NUTM2F, SLC71A2, LINC02603, MIRLET7A1, MIRLET7D, MIR4291, BARX1, PTPDC1, MDFIC, FBXL13, LOC100630923, PRKRIP1, CSRNP3, PTH, COPB1, CALCA, CALCB, EDAR, CDHR3, SLC71A3P, REEP1,
FAM120AOS, NINJ1, LOC158435, ANKRD19P, BICD2, FGD3, LINC00475, NOL8, SNORA84, MIR3651, LOC100128361, OGN, HNMT, DAPL1, UBXN4, OR56B1, OR52D1, OR52N4, UBQLN3, UBQLNL, OR52H1, OR51B6, OR51B2, OR51M1, OR52B6,
OR51B4, OR51I1, PDE3B, CYP2R1, SAAL1, MRGPRX3, SAA3P, SAA1, LOC494141, LDHA, SAA2-SAA4, SAA4, SAA2, ASTN2-AS1, LINC02903, DNAJB9, THAP5, ATXN7L1, PIK3CG, CCDC71L, BCAP29, CACNB4, PNPLA8, ORC5, ZNF169,
LOC100132077, TMEM168, LSMEM1, SMIM30, GPR85, MIR3666, C9orf152, RASSF10, FAM120A2P, OMD, ASPN, SUSD3, LOC100128076, IPPK, PIK3C2A, C11orf58, HNRNPK, QNG1, MIR7-1, SLC28A3, BTBD10, EIF3IP1, SPTY2D1, TSG101, MISFA,
LDHAL6A, TMEM86A, UEVLD, IGSF22, OR51Q1, OR51I2, MMP26, OR51L1, OR52E2, OR52J3, OR52A1, OR52A5, HBBP1, HBD, KCNC1, TPH1, MYOD1, HBE1, HBB, MRGPRX4, SRPK2, DPY19L2P2, FAR2P1, LYPD1, USH1C,
SLC26A4, CORO2A, GPR22, MIR93, MIR106B, MIR25, PAPPA, IFRD1, AOPEP, TRIP13, LINC00958, PSMA1, RRAS2, PHF2, WNK2, FAM120A, ISCA1, ZNF484, SVEP1, QTMAN, OR7E14P, NCR3LG1, NUCB2, OPCML, RMI1,
GKAP1, ZRANB3, CENPF, PARVA, LDHC, TUT7, HBG1, ARHGAP15, GTF2H1, OR51V1, SPATA31D5P, SPATA31D4, GLI2, HPS5, SWAP70, LOC440028, COG5, SLC26A3, TRMT61A, CKB, BAG5, COA8, UBQLN1, IDNK, EIF5,
SNORA28, ZFYVE21, XRCC3, KLC1, RD3L, BMAL1, GAS1, LOC100506834, ANKRD9, TLE1, MIR4309, GADD45G, NAA35, ERCC6L2, MIR4670, SPTLC1, KIF27, NFIL3, C14orf180, TMEM179, RPS13, LAMB4, LOC100507346, ACACA, ATP5MJ,
LOC100129316, SYPL1, LOC286238, MIR4289, S1PR3, TRIM22, KRTAP5-AS1, KRTAP5-4, KRTAP5-1, KRTAP5-2, DUSP8, SPATA31D3, SPATA31D1, LINC00605, TNFAIP2, EPB41L4B, PPP1R3A, MTRNR2L8, MIR4485, SBF2-AS1, ADM, MCM7, ZNF462, PALM2AKAP2, PPP1R13B-DT,
PPP1R13B, MIR4290, RHOG, PGAP2, OR7E12P, ZNF195, TDRD9, MRGPRG, MRGPRE, MRGPRG-AS1, FOXP2, MOK, ZNF839, CINP, CKS2, MIR3153, LOC494127, LINC02872, BCL2L11, TRPM5, CD81, TSSC4, TSPAN32, ASCL2, C11orf21,
KCNQ1DN, MIR4710, MIR4686, PPP2R5C, VESTAR, INF2, ADSS1, ZBTB42, AKT1, SIVA1, TH, INS, GOLM1, ROR2, GABBR2, MIR3910-1, MIR3910-2, ECM2, AUH, SOX6, LOC100506082, LINC01501, KRTAP5-5, CHRNA10, NUP98,
CTSD, IFITM10, ART1, SPATA31C2, C11orf16, SCUBE2, KRT8P41, NRIP3, MIR5691, TMEM9B, CDK20, WEE1, MARK3, EXOC3L4, KRTAP5-3, SERGEF, ASCL3, LINC00239, ZBED5-AS1, SNORD97, EIF4G2, ZBED5, RNF141, LYVE1, RASEF,
ZNF277, DCC, KIF26A, ASPG, MIR203A, MIR203B, MIR1247, DIO3, DIO3OS, MIR4687, MIR4299, MIR548F4, NPHP1, LOC286370, TSSC2, CTSLP8, AKIP1, SNORA3A, RPL27A, SNORA3B, TRIM66, TMEM121, NAMPT, OR52I2, OR52I1,
OR51E2, TRIM68, WDR20, OR51D1, HSP90AA1, OR52K1, TRIM21, SPATA31E1, LOC392364, SECISBP2, SAMTOR, HTATIP2, PRMT3, TECPR2, OR52B4, OR51F1, RRM1, CRIP1, CRIP2, TEDC1, IGF2, INS-IGF2, MIR483, IGF2-AS, CEP170B,
MTA1, PLD4, AHNAK2, TEX22, LOC389765, GPR132, CDCA4, ACOXL, ART5, PGM5-AS1, LOC441454, FAM99B, KRTAP5-6, ZNF143, LOC644656, NXNL2, OR51E1, DBX1, HBG2, TNNT3, MIR5090, MIR4467, ALKBH4, LRWD1, POLR2J,
MIR4298, DKK3, PHLDA2, NAP1L4, CARS1, SNORA54, HS3ST1, CDKN1C, MIR572, SLC67A1-AS, SLC67A1, RIC3, CSNK2A3, SYT8, TNNI2, LSP1, CTR9, BTBD6, PACS2, SPON1, CYB5R2, RBMXL2, ZNF214, OR10A2, OR10A4,
OR2D2, OR2D3, OR10A6, NLRP10, PABIR1, TMEM252, CTSL, FAR1, OR52K2, OR52M1, TFEC, CENPP, CTSL3P, RCOR1, LOC440173, EIF3F, TOLLIP-DT, MUC2, TOLLIP, MUC6, OR51T1, OR51F2, OR52R1, OR51S1, KCNQ1OT1,
UNQ6494, OR51G2, OR51G1, NUDT14, JAG2, CLBA1, TLE4, CUX1, LOC286359, SNORD113-1, MEG8, SNORD113-2, SNORD114-1, SNORD114-6, SNORD114-5, SNORD114-4, MIR337, MIR136, MIR665, MIR493, MIR2392, MIR433, MIR432, MIR431, SNORD113-9,
SNORD113-4, SNORD113-5, SNORD113-6, SNORD113-7, RTL1, MIR127, SNORD114-3, SNORD114-2, DIRAS2, DLK1, AMN, FAM99A, SLC25A47, IPO7, SNORA23, EML1, MRGPRX2, MIR4486, MIR4694, LOC100126784, IL1RN, NAV2-AS5, NLRP14, PRKACG, IRAG1-AS1,
SLC25A29, MIR345, HHIPL1, DENND5A, BRF1, CCKBR, OVCH2, SMPD1, APBB1, CAVIN3, CNGA4, OR10A3, OR5P3, OR52E8, OR6A2, OR2AG1, PTPN5, STK33, OR10A5, C11orf40, PGM5, MUC5B, GVINP1, MRPL17, MZT2B,
INSC, BEGAIN, SEMA4D, C9orf153, MIR379, SNORD114-31, SNORD114-30, MIR411, MIR380, SNORD114-27, SNORD114-28, SNORD114-29, MIR299, SNORD114-14, SNORD114-8, SNORD114-9, SNORD114-7, SNORD114-19, SNORD114-18, SNORD114-13, SNORD114-12, SNORD114-11, SNORD114-10, SNORD114-17, SNORD114-16,
SNORD114-15, SIGIRR, PKP3, MIR770, MEG3, SHC3, WARS1, EVL, DEGS2, R3HDM1, USP47, SPIN1, ZDHHC13, NTRK2, ENTREP1, BANCR, BRSK2, CEND1, PIDD1, SLC25A22, RPLP2, POLR2L, SNORA52, TSPAN4, MRPL23,
LOC171391, CHID1, GATD1, AP2A2, EPS8L2, RFK, RPSAP9, MIR548AU, YY1, TUB, C11orf42, FHIP1B, OR52W1, OR2AG2, TRIM3, RRP8, TIMM10B, ILK, ARFIP2, HRAS, RASSF7, LRRC56, LMNTD2, CEP78, OR52B2,
VPS13A-AS1, OR56A1, OR56A4, MIR1185-2, MIR376A2, MIR376A1, MIR1193, MIR376C, MIR376B, MIR494, MIR889, MIR539, MIR495, MIR300, MIR381, MIR654, MIR543, MIR1185-1, MIR487B, MIR1197, MIR323A, MIR758, MIR329-2, MIR329-1, PLEKHA7,
PSAT1, AMPD3, FOXB2, PCA3, DCHS1, TPP1, TAF10, LYPD6B, LINC00523, AGTPBP1, SNORD114-20, SNORD114-22, SNORD114-23, SNORD114-21, SNORD114-26, SNORD114-24, SNORD114-25, KCNJ11, CDC42BPB, NLRP6, ABCC8, CD151, CRACR2B, PNPLA2, CSRP3,
E2F8, TACC3, TMEM129, SLBP, FAM53A, LMO1, DPP10, RNH1, NICOL1, ASPNAT, LINC01550, PGGHG, IFITM5, HPX, MIR210, MIR210HG, LOC143666, SCT, IRF7, CDHR5, OR56B4, MIR409, MIR485, MIR154, MIR134,
MIR410, MIR668, MIR369, MIR541, MIR412, MIR496, MIR382, MIR323B, MIR656, MIR655, MIR487A, MIR377, C9orf40, CARNMT1, SETD3, SLC6A5, USP17L30, USP17L21, USP17L28, USP17L22, USP17L20, USP17L5, USP17L29, USP17L26, USP17L27,
USP17L24, USP17L25, USP17L19, USP17L17, USP17L15, USP17L13, USP17L12, USP17L11, USP17L10, USP17L18, USP17L9P, USP17L6P, ZNF518B, NCALD, WDR25, IARS1, PTDSS2, CYP4F30P, MIR548I2, CRIPAK, CYP46A1, IFT22, TPTE2P3, TRPM6, NAV2-AS4,
SLC75A1, SH3BP2, TMEM80, ZFAND5, LOC650293, HMX1, ALDH1A1, FLJ20518, CARD19, PTCH1, DRD4, MIR943, DRD5, IFITM2, IFITM3, IFITM1, MIR3138, PHRF1, FLJ36777, GRPEL1, TADA2B, LOC100129931, CFAP184, VPS13A, MRFAP1L1,
BLOC1S4, LOC93622, S100P, MRFAP1, KIAA0232, MEG9, PSMD13, MIR4454, DYNC1H1, LOC100133461, JAKMIP1, WFS1, ANO9, CFC1, HTRA3, TRMT44, MAGI2, MIR378D1, NOP14-AS1, NOP14, RORB, MIR204, GDA, DEAF1, NELFA,
PPFIBP2, WDR1, SCARNA22, DNHD1, LHFPL3, MAN2B2, LINC00955, MIR4798, NMRK1, LETM1, MXD4, HAUS3, MIR4800, LOC285484, CFAP95-DT, PTAR1, UVSSA, MAEA, CTBP1-DT, HTT-AS, TMEM41B, TJP2, ACOX3, RELN, LINC02914,
MICAL2, ADD1, TMEM163, TALDO1, H19, MIR675, MRPL23-AS1, HGFAC, MAMDC2-AS1, FGFR3, BET1L, RIC8A, SIRT3, FAM185A, LOC150776, RNF212, TMED11P, LOC100130872, ATP5ME, MYL5, SLC49A3, SPON2, ADRA2C, IRAG1, C9orf57,
LRPAP1, POLN, NEB, OLFML1, BMPR1B, MIR4274, TBC1D14, CCDC85C, CCNK, RGS12, TNIP2, GNAQ, SMC5-DT, LOC100129917, GRK4, ZNF141, TRPC2, CIMAP1A, CRMP1, DOK7, PCGF3

Set: KELLY
